Phenotype: increased fetal cardiomyocyte apoptosis
Species: Mus musculus
Database: Mouse Genome Informatics, Mammalian Phenotype annotations of single-gene genotypes
Description: increase in the number of fetal cardiomyocytes undergoing programmed cell death
Identifier: MP:0011392
Synonyms: increased fetal cardiomyoblast apoptosis; increased foetal cardiomyoblast apoptosis; increased foetal cardiomyocyte apoptosis
Parent terms: is a increased cardiomyocyte apoptosis; is a abnormal fetal cardiomyocyte apoptosis

Genes whose perturbation gives this phenotype (4):
- Hexim1 (hexamethylene bis-acetamide inducible 1): Hexim1<tm1Maqs>/Hexim1<tm1Maqs> PMID:15172687
- Nos3 (nitric oxide synthase 3, endothelial cell): Nos3<tm1Unc>/Nos3<tm1Unc> PMID:12176963
- Ppp2r5c (protein phosphatase 2, regulatory subunit B', gamma): Ppp2r5c<Gt(XP0444)Wtsi>/Ppp2r5c<Gt(XP0444)Wtsi> PMID:24425002
- Sptbn1 (spectrin beta, non-erythrocytic 1): Sptbn1<tm1a(EUCOMM)Wtsi>/Sptbn1<tm1a(EUCOMM)Wtsi> PMID:24064296
